Organism: Homo sapiens
Source: SMPDB, Enrichment Map gene sets

Genes (40):
idha-1 Y57G11C.3 enol-1 fdgt-1 mct-6 pfk-1.1 sdha-1 aco-1 gdh-1 SLC1A2 idhb-1 pyk-1 idh-1 pdhb-1 pgk-1 dlat-1 sdhb-1 pyc-1 aco-2 pdha-1 tkt-1 sucg-1 fum-1 ogdh-2 hxk-1
mpc-1 dld-1 sdhd-1 mdh-1 tald-1 glna-2 cts-1 gspd-1 rpia-1 gpd-3 mev-1 gpi-1 aldo-1 sucl-1 T25B9.9

Pathway: Warburg Effect
Identifier: SMP0087527
